# ZUP1 (zinc finger containing ubiquitin peptidase 1)

Organism: Homo sapiens
Source: TransmiR v3, ChIP-seq

Level 1: binding at a predicted promoter (3):
hsa-mir-12136 hsa-mir-4485 hsa-mir-7-3
